Organism: Gallus gallus
Source: miEAA, miRBase Seed family mature

microRNAs (1):
- gga-miR-12208-5p

microRNA set: GGGGCAC
